ZBTB24 (zinc finger and BTB domain containing 24)
Homo sapiens, ChEA3 tissue library, muscle

Content: genes co-expressed with the factor in samples of this tissue

Co-expressed genes (300):
ZNF654 SBNO1 ZZZ3 NBN SMC6 RBBP5 WASHC4 TBK1 RUFY2 WAPL LIN7C TOPORS ZNF45 UHMK1 ZBTB41 AHCTF1 ZBTB11 SNIP1 RELCH RBM27 MSH3 RPS6KC1 TLK2 LIN54 FOXN2
PDZD8 PAPOLG VCPIP1 TENT4B GTF2A1 ZNF112 DCLRE1C POLK CEP295 BAG5 SMU1 INTS8 AFTPH BNIP2 PDS5A SKIC3 ATR NOC3L RLIM ZNF451 UTP20 TRMT5 TEX10 G3BP1 IPMK
TRPM7 CPSF2 AQR ZNF136 RAB22A ANGEL2 GTPBP10 BRCA2 ARHGAP12 VMA21 RO60 SRBD1 ACAP2 ZNF699 ETAA1 TUT7 AFG2A ZNF852 RNF6 CDC27 CEP162 CCNT1 PTAR1 MIER1 DHX8
XRN1 BROX UBA6 UTP25 CCDC15 NPAT ATP11B TENT2 HAUS3 ODR4 PIK3C3 PGGT1B MAP3K2 TOR1AIP2 DCAF17 ATP5PBP1 POLR1F CEP97 BLTP3B CNTLN RAB3GAP2 SHOC2 SECISBP2L EIF2AK2 ZBTB35
MFN1 PRPF40A ELF1 ZBTB1 AL109923.1 TANK CFAP97 NAA15 AGPS BCLAF1 NCBP1 ZNF221 CDC73 PWWP2A DDX52 EXOC1 WDR36 USP45 CPLANE1 ANKRD28 CCDC18 FBXO28 LRRC58 GDAP2 DYNC2H1
TGS1 TAF2 ARID4B ATM IQGAP1 ECD STXBP5 ST7L ERCC6L2 HERC4 ZNF227 OTULIN DDX10 GEN1 KBTBD6 TASOR ZNF229 CHM AHI1 RNGTT DIS3 NUFIP2 PUS7 IFIT5 BDP1
ZFP28 ZKSCAN5 MAN2A1 STAM2 MIS18BP1 ZNF510 ICE1 OTUD6B ZNF148 ZNF484 PLEKHA3 TFPI TMX1 COG3 AP4E1 SLC35D1 TMEM33 KDM5A SOCS4 MIGA1 SAMD8 CSNK1G3 DNAJC3 PHF3 UTP6
SCLT1 BLZF1 RP11-717K11.2 TRIP11 CCP110 INTS6 SLC35F5 RSPRY1 TTC27 EIF2S1 CMTR2 ATF2 FER INVS MCM9 TBC1D12 DR1 SMARCAD1 TRIP12 SGTB DHX29 TSLIG2 FUBP1 MAK16 HCFC2
ZFP37 ZNF81 NUP54 WDR3 ZFP91 UTP23 ANKRD13C UBE2W CEP57L1 ZMYM1 GPATCH11 GCC2 ZNF800 GTF3C3 VIRMA MAN1A2 TRIM38 BAZ1A MFAP3 WDR75 MOB1A APLF SMC5 SDCCAG8 PANK2
SPART PHF14 MRE11 SPICE1 PIBF1 CBFB AEBP2 CRNKL1 QTRT2 PIKFYVE PAFAH1B2 CEP128 NSMAF CDC42BPA MTX3 VPS4B NUDCD1 THADA ZNF700 EDEM3 ZNF441 ZNF184 CRLF3 BOD1L1 USP9X
HEATR1 RNF20 ZNF644 B2M USP37 PPP4R3B ZBTB6 MIER3 THOC2 SOAT1 SRFBP1 RGS17 TMOD3 MLH3 NOL8 C1GALT1 MSANTD4 MED17 DPRXP1 WDR5B BAG4 ZNF35 ATL3 IRAK4 SPAG9
BRAP SENP5 CLINT1 STK17B PALB2 PDGFC RP3-399J4.4 ASCC3 ZNF624 DNAJB14 MIOS WRN ARHGAP18 CCDC186 SPAST EDRF1 KIF13B ZNF616 RASA2 RBAK CEP152 APPBP2 SRPK2 BIRC2 ZMYM4
